IRE2
Homo sapiens, KEA3, The Kinase Library library

Content: substrates predicted from peptide-array kinase motifs

Predicted substrates (867):
MYBPC1, RPL32, MLF2, ATP5F1A, EIF2S1, PITPNM2, FAM171A2, PLEKHN1, DOT1L, RASIP1, ADRA2A, NUP210, TACC2, LASP1, TCF25, YBX3, CASP6, HNRNPA3, RPS14, NDRG2, MYO18A, EPS8, CWC22, YTHDC1, KCNH2,
TERF2, SENP1, SACK1H, SMPD3, HERC2, ILF3, GIT1, CENPA, BATF, RBM12, SRSF6, PML, BANF1, PRKCE, MBP, CHD1, OXR1, WNK1, ZC3HC1, NF1, NUAK1, ATP8B2, PTPN2, SRRM2, ARHGAP19,
TFPT, VPS13D, RAD51, PTDSS1, NDUFS4, MYH1, DAPK3, TACC3, CLCN1, CERT1, SRRM1, PECAM1, FN1, KNL1, SETD2, CDKN1A, BEST3, ADD2, KIF13A, LIMCH1, DCP1A, CALD1, KIN, INO80C, SUPT16H,
GRK2, TRAPPC14, SNX9, ORAI1, AGAP3, APIP, NFKBIA, DRD2, CHAT, POLR1G, RAF1, ERN1, NFIC, MYBPC2, SLC12A7, MASTL, ANKLE2, ZRSR2, COXFA4, LAD1, EP300, CHKB, FIP1L1, GATA2, HYCC2,
CHEK2, MSN, AURKB, DERL1, SCAMP3, PYGM, MYH6, RPRD1B, MARCKSL1, DCLK2, BCL9L, TLR6, CARHSP1, GATA6, CDC20, PKP4, TTF2, SLCO4A1, ATF2, PRM2, PPP1R16B, SCAF1, DDX46, RPS27L, PRRC2A,
HNRNPA0, GAPDH, HOOK2, CEP131, PGBD3, GNA15, EIF5A, BOD1L1, AKAP7, GLS, ORC2, NHEJ1, ZCCHC17, NELFE, IMMT, TERT, KIF20A, HNF4A, CTPS1, CDC25A, TERF2IP, VIRMA, SPIRE1, CFTR, SRSF3,
THRAP3, CCDC8, REPS1, PLEKHA3, SEPTIN1, FXYD1, APOBEC1, PTPN6, AR, LIME1, GPRC5A, DLC1, GRK4, SNW1, DLGAP1, SORBS3, GATA1, PLD1, VPS13B, HEXIM1, PPM1G, AKAP1, KLF10, PHF3, TSC22D4,
CCDC86, INCENP, APC, FGG, ARHGAP11A, WIPF2, JAG1, TTYH3, CASR, EIF4B, CBX4, HJURP, LLGL1, MSH6, EFR3B, BCORL1, CRY2, CAMSAP2, ERCC5, SPEG, PEAR1, MFSD2B, SFPQ, MAF1, UFD1,
GRIA1, KIAA0930, MYCT1, HECW1, FNIP1, AVPR1A, TNNT2, ANKRD17, LDB1, PDE4A, RPS3, ARHGAP35, TANC2, IRS1, PLA2G4A, EZH1, DOCK10, VEPH1, PRKD1, ACTN2, ASXL2, EIF3A, DHX15, SPEN, TBXA2R,
PEG3, RAP1A, HMGB1, SHC1, VRK2, EPB41L2, AGR2, GHRL, EFHD2, EEPD1, EIF2S2, PTK2, SUPT6H, STK4, USP35, IGF2BP2, MAP7D3, TMEM119, PALLD, SLC12A5, ECT2, TRPA1, TRPS1, FGD4, KHSRP,
BMS1, DIAPH1, SEPTIN9, SLC38A1, VDR, SV2A, RBM26, CELSR3, SCNM1, LARP1, PTGDR2, SELL, TRPC1, ZNF24, EIF5B, HNRNPUL1, NLGN4X, SLAIN2, PUM1, NCF4, SLC9A5, TACSTD2, NUMA1, DUSP10, SCCPDH,
BIVM-ERCC5, DNTTIP1, MUC17, BID, TMEM134, KDR, DES, CEP55, PHF8, PLEKHO1, AFF4, SYNE4, SLC12A6, RAB11FIP3, MAP7D1, PTPN12, CSDE1, BRPF1, MCMBP, AURKA, ROCK2, MYH2, OSBPL11, CYTH3, CPSF7,
EXOSC10, SOX7, IL2RA, EPB41L4B, GABRB1, MITF, TRA2B, ABR, FHDC1, CYS1, HSP90AB1, PAF1, AHR, SLC20A1, DGAT1, BIRC6, TK1, RNMT, KRAS, RHBDF2, LZTS1, ARHGAP15, NOP56, LLGL2, PSMD3,
INF2, RAP1GAP, KDM1A, BPTF, COPS7A, COBLL1, KCNJ12, PHKA2, NEDD4L, OBSCN, PKD2, SHB, CYTH1, MED14, BCL11B, CCNT1, PREX1, NF2, BNC1, SLC45A4, FKBP3, RASGRP3, VIM, TBC1D10B, PHLDB2,
MYBBP1A, TWIST1, TPR, BRCA1, FAM110A, DAPK1, EML1, IST1, WDR43, MCM2, CWF19L2, JAKMIP2, SLC6A4, U2AF1, IP6K1, CDC23, TRIM2, BAZ1B, SRSF2, ATXN2L, PRPF40A, RANBP10, ANXA2, RPS3A, TKT,
TSPAN32, BTK, SRP19, BCLAF1, CNP, FAM47A, CHD1L, ARRDC3, GPATCH11, RSRC1, TOPORS, ADRB1, TTC14, KIAA1671, HTATSF1, CENPC, LRCH1, RBMXL1, PPP2R5D, DDX3X, CAMSAP3, MTCL2, NFATC3, TNRC18, SMARCC1,
PDE4B, GPKOW, STK10, PIN1, FYN, DDA1, ERBB2, TRPV1, DGKD, CLIC2, MICALL1, CHERP, ZFYVE26, HRH1, SRSF5, IRF2BPL, SIAH1, MKI67, H1-10, SRSF9, ACTN3, PLEKHA5, CD44, SF3B1, IQSEC1,
GABRB3, BUD13, ZNF787, C2CD2L, LAT2, KIR3DL1, KIF1C, CDK16, CREB1, P3H3, BIN1, STX4, NPM1, MORC3, SNUPN, NCAPH2, CEP170B, GSDMD, EVI2B, UNC13D, DSP, CORO1A, ADNP, SPAG9, DGKZ,
HSPB8, ZNF608, FOXP3, PPP1R18, SYT6, EML3, PRAG1, PIK3AP1, NSMCE4A, MDC1, SHROOM3, ARHGEF40, RBM10, TET2, NAA38, RNF213, THOC5, SRSF1, NR1I2, TRPC6, RPL13A, CUX1, PIK3R1, OTUD4, NLRP3,
UBE2O, RBM39, CACNG2, KATNIP, CDCA5, SFR1, TAGLN, RRP15, BLM, SNRNP27, PHIP, FHOD1, FTSJ3, NAB2, ICE1, MAPT, CEP170, EIF2AK1, PPHLN1, UIMC1, SRSF4, SART1, PA2G4, PRRC2C, SMARCA2,
BEND3, TSC2, UVRAG, FAM13A, PELI1, RIF1, TMPO, ZBTB24, FOXO1, PHF2, CHN2, CLASP1, FRS2, SYBU, ATP13A1, ZBTB7A, MAPKAP1, KIF16B, TCF20, EFCAB14, TP53BP1, FMNL2, PPIG, MCM4, CYTH2,
ATIC, LSR, USP13, SH3KBP1, CRYBG1, TCF19, PPP4R3A, PRP4K, STK11, ELL, RND3, NOP2, PTPRB, SH3RF1, LCMT1, OXSR1, PCDH1, FCHSD2, PKP2, TOPBP1, ACBD5, LBR, SLFN11, FLNA, STEAP1,
GRIPAP1, TRA2A, PDCD11, ATG9A, AMPH, TAF4, BARD1, CHGB, FASN, SEPTIN2, SMIM1, CAMLG, HNRNPA2B1, LIMK2, GSK3B, CDC42EP4, BAZ2B, RACGAP1, NIFK, ZC3HAV1, RPS7, PPP1R8, AKAP5, CREBBP, NUMB,
VTN, TNRC6B, PPP2R5A, PPP6R3, NCF1, MIS18BP1, CHAMP1, MAPRE2, SRSF10, NOC2L, HECTD1, EEF2K, VRK1, TFAM, HSPB1, USP37, ARL6IP4, MAP2, RIC3, RALBP1, ZC3H11A, SRSF8, GIT2, CD4, PLEKHG4,
ABCC9, MAP7, RBMX, HPSE, ICAM3, CKAP2, PRKD3, PDXDC1, CLOCK, RPP25, MARVELD3, ARGLU1, C2CD2, KCNQ5, RPL26, EDC4, CAMK2G, NECTIN4, ARHGAP23, PKMYT1, CDCA2, TACC1, GEM, TNNI3, RBBP6,
SYNPO2, PPIL4, HIPK2, DOCK7, EHBP1, DENND5A, SLC20A2, BAZ1A, SNAPIN, CTSD, NFE2L2, PDE4C, PIM1, PLPP7, RCC1, BBX, GLYR1, MYOM1, RPS6, LIMA1, TRPM7, RPL5, SHROOM1, ARHGAP21, TRIOBP,
ACTN4, NUSAP1, NHERF1, PDE4D, PLEKHG3, SQSTM1, IRF2BP2, TRIM24, IRS2, NFXL1, PDLIM5, KCNK12, NKTR, WDR91, NACC1, NOP58, IRAG1, MISP3, RARA, TGM2, FGF1, FGF2, NADK, DCBLD1, TMEM38A,
STXBP5L, CACNA1B, ARPC1B, OSBPL1A, PIMREG, BCL11A, SMCHD1, KCNQ1, MAP3K11, EAPP, DNTTIP2, GJA1, TTN, BORA, DAXX, FRMD4B, INTS9, LRP6, FBXW7, TMEM201, PDGFRA, EI24, RASSF1, KIDINS220, PRKD2,
RD3, TRMO, CDK12, JMJD1C, ZZEF1, LEO1, MTF2, ADD3, CCT2, PIP5K1A, PLEK, MYH7, RGS9, USP1, CABLES2, ACIN1, ZHX3, FARP2, ARVCF, ADD1, RASA1, CDC27, TNRC6C, RANBP9, RALGPS2,
SNRNP70, KCTD3, WDR37, KAT2B, KLF4, ZMYND8, FLNC, RPS27, TGFBI, KMT2A, TFEB, AUTS2, NCOR1, VASP, OPRK1, DYNC1H1, SCML2, SRSF7, NEDD4, PGM1, BCCIP, IGFBP3, USP32, TGS1, TBC1D4,
KIF2C, CDV3, LMNA, SUN2, RBM25, BYSL, LRCH2, IFT74, HASPIN, ACTN1, ANKRD40, SACK1B, EFR3A, FXR2, OGFR, MLLT1, RASAL2, GSK3A, LEMD3, PALS2, FEN1, SLC4A4, PPL, FMR1, GPATCH8,
GJB1, RNH1, ADRB2, AATF, TMCO1, CHAF1A, PLIN5, PHF6, PTPN22, ESF1, BOP1, DLGAP5, MIDEAS, SRC, SASH3, ABCB1, RICTOR, MORC2, MADD, KRT18, ENO1, SLC18A2, TRIP12, YY1, SPAG5,
HNRNPL, NOPCHAP1, ZC3H13, PLK1, DGKG, NRSN2, KIF11, DMAP1, BCR, CASKIN2, HIRA, ZBTB21, TPCN1, TOGARAM1, DNAJB9, POP1, PER1, RBL2, ATRX, ADCY9, DEF6, PPM1H, CDC42BPA, IFI16, CHD6,
SPN, JPH1, SF1, CDK13, TJP2, RAB40C, SLU7, MARCKS, NUCKS1, ARHGEF18, ZNF830, FKBP15, CYP2E1, H2AX, CUL4B, CIRBP, TCF3, PPP2R5E, KNOP1, LMO7, PRM1, PRKAA1, TCEAL1, CENPF, LRP2,
ADRA1D, TP53, KLF2, ACAP1, AMBRA1, LRP11, TICRR, TOR4A, KCNIP3, VCP, EVL, C5AR1, PPP1R12C, PHKA1, SRF, DVL3, PHRF1
